Set: cxcl11
Species: Homo sapiens
Database: Harmonizome dataset GeneRIF Biological Term Annotations
Description: chemokine (C-X-C motif) ligand 11. Chemokines are a group of small (approximately 8 to 14 kD), mostly basic, structurally related molecules that regulate cell trafficking of various types of leukocytes through interactions with a subset of 7-transmembrane, G protein-coupled receptors. Chemokines also play fundamental roles in the development, homeostasis, and function of the immune system, and they have effects on cells of the central nervous system as well as on endothelial cells involved in angiogenesis or angiostasis. Chemokines are divided into 2 major subfamilies, CXC and CC. This antimicrobial gene is a CXC member of the chemokine superfamily. Its encoded protein induces a chemotactic response in activated T-cells and is the dominant ligand for CXC receptor-3. The gene encoding this protein contains 4 exons and at least three polyadenylation signals which might reflect cell-specific regulation of expression. IFN-gamma is a potent inducer of transcription of this gene. Two transcript variants encoding different isoforms have been found for this gene. [provided by RefSeq, Oct 2014] (NCBI Entrez Gene Database, 6373)
Set type: biological term
Association: gene-biological term associations from literature-supported statements describing functions of genes
Measurement: association by literature curation

Genes (28):
- CCL22 (C-C motif chemokine ligand 22)
- MMP9 (matrix metallopeptidase 9)
- PPBP (pro-platelet basic protein)
- CCL2 (C-C motif chemokine ligand 2)
- CXCL9 (C-X-C motif chemokine ligand 9)
- VEGFA (vascular endothelial growth factor A)
- CXCL10 (C-X-C motif chemokine ligand 10)
- CXCR3 (C-X-C motif chemokine receptor 3)
- ACKR3 (atypical chemokine receptor 3)
- CXCL1 (C-X-C motif chemokine ligand 1)
- CXCL2 (C-X-C motif chemokine ligand 2)
- IL6 (interleukin 6)
- CXCL12 (C-X-C motif chemokine ligand 12)
- ORMDL3 (ORMDL sphingolipid biosynthesis regulator 3)
- CXCL3 (C-X-C motif chemokine ligand 3)
- CXCR4 (C-X-C motif chemokine receptor 4)
- OAS1 (2'-5'-oligoadenylate synthetase 1)
- ANPEP (alanyl aminopeptidase, membrane)
- DPP8 (dipeptidyl peptidase 8)
- MIF (macrophage migration inhibitory factor)
- CXCL13 (C-X-C motif chemokine ligand 13)
- RIGI (RNA sensor RIG-I)
- CXCL8 (C-X-C motif chemokine ligand 8)
- CCL20 (C-C motif chemokine ligand 20)
- ATF6 (activating transcription factor 6)
- IL17A (interleukin 17A)
- CXCL11 (C-X-C motif chemokine ligand 11)
- IFNG (interferon gamma)
